# Lin7a

Organism: Mus musculus
Source: miEAA, miRTarBase mature

microRNAs (13):
mmu-miR-1198-5p, mmu-miR-511-3p, mmu-miR-297b-5p, mmu-miR-466l-5p, mmu-miR-466e-5p, mmu-miR-1187, mmu-miR-466k, mmu-miR-297a-5p, mmu-miR-466p-5p, mmu-miR-466d-5p, mmu-miR-297c-5p, mmu-miR-466i-5p, mmu-miR-466a-5p
